Organism: Aspergillus nidulans FGSC A4
Source: Gene Ontology annotations
Aspect: biological process
Evidence codes: IEA electronic annotation

Genes annotated directly (1):
- cpcB (guanine nucleotide-binding protein subunit beta): involved in, IEA

GO term: negative regulation of cell integrity MAPK cascade
Any process that stops, prevents or reduces the frequency, rate or extent of a cell integrity MAPK cascade.
Identifier: GO:1903138
Synonyms: negative regulation of cell integrity MAPK pathway
Parent terms: is a negative regulation of stress-activated MAPK cascade; is a regulation of cell integrity MAPK cascade
Regulates: negatively regulates cell integrity MAPK cascade
